Creatinine measurement, serum (procedure)
Homo sapiens, DisGeNET, all sources

UMLS: C0201976
Class: Laboratory Procedure

Score 0.1 to 0.3 (124):
- ACVR2A (activin A receptor type 2A)
- ARG1 (arginase 1)
- RHOC (ras homolog family member C)
- C9 (complement C9)
- CACNA1S (calcium voltage-gated channel subunit alpha1 S)
- CASP9 (caspase 9)
- CPS1 (carbamoyl-phosphate synthase 1)
- DAB2 (DAB adaptor protein 2)
- DACH1 (dachshund family transcription factor 1)
- DPEP1 (dipeptidase 1)
- EYA4 (EYA transcriptional coactivator and phosphatase 4)
- ETV5 (ETS variant transcription factor 5)
- GCKR (glucokinase regulator)
- GNAS (GNAS complex locus)
- HLA-DQA1 (major histocompatibility complex, class II, DQ alpha 1)
- HOXD10 (homeobox D10)
- HOXD11 (homeobox D11)
- IGF1R (insulin like growth factor 1 receptor)
- INHBC (inhibin subunit beta C)
- KCNQ1 (potassium voltage-gated channel subfamily Q member 1)
- LPP (LIM domain containing preferred translocation partner in lipoma)
- LRP2 (LDL receptor related protein 2)
- SMAD7 (SMAD family member 7)
- MANBA (mannosidase beta)
- NFATC1 (nuclear factor of activated T cells 1)
- NFKB1 (nuclear factor kappa B subunit 1)
- CHMP1A (charged multivesicular body protein 1A)
- RGS12 (regulator of G protein signaling 12)
- RPA3 (replication protein A3)
- SORT1 (sortilin 1)
- SIM1 (SIM bHLH transcription factor 1)
- SKIL (SKI like proto-oncogene)
- SLC6A13 (solute carrier family 6 member 13)
- SLC34A1 (solute carrier family 34 member 1)
- SLC22A2 (solute carrier family 22 member 2)
- SOX5 (SRY-box transcription factor 5)
- SYN2 (synapsin II)
- TBX2 (T-box transcription factor 2)
- TFDP2 (transcription factor Dp-2)
- UMOD (uromodulin)
- VEGFA (vascular endothelial growth factor A)
- WNT7A (Wnt family member 7A)
- ALMS1 (ALMS1 centrosome and basal body associated protein)
- TFEB (transcription factor EB)
- CHAF1B (chromatin assembly factor 1 subunit B)
- PIP5K1B (phosphatidylinositol-4-phosphate 5-kinase type 1 beta)
- BCAS1 (brain enriched myelin associated protein 1)
- NAT8 (N-acetyltransferase 8 (putative))
- SLC7A6 (solute carrier family 7 member 6)
- GAB2 (GRB2 associated binding protein 2)
- NR1H3 (nuclear receptor subfamily 1 group H member 3)
- NFAT5 (nuclear factor of activated T cells 5)
- SDCCAG8 (SHH signaling and ciliogenesis regulator SDCCAG8)
- TSPAN9 (tetraspanin 9)
- OGFR (opioid growth factor receptor)
- SLC7A9 (solute carrier family 7 member 9)
- R3HDM2 (R3H domain containing 2)
- WDR37 (WD repeat domain 37)
- NCOA6 (nuclear receptor coactivator 6)
- SIPA1L3 (signal induced proliferation associated 1 like 3)
- EPB41L3 (erythrocyte membrane protein band 4.1 like 3)
- LARP4B (La ribonucleoprotein 4B)
- PRRC2C (proline rich coiled-coil 2C)
- ASTN2 (astrotactin 2)
- CUX2 (cut like homeobox 2)
- DNAJC16 (DnaJ heat shock protein family (Hsp40) member C16)
- GTPBP4 (GTP binding protein 4)
- KBTBD2 (kelch repeat and BTB domain containing 2)
- LRIG1 (leucine rich repeats and immunoglobulin like domains 1)
- BBS9 (Bardet-Biedl syndrome 9)
- TFCP2L1 (transcription factor CP2 like 1)
- CERS2 (ceramide synthase 2)
- A1CF (APOBEC1 complementation factor)
- PRKAG2 (protein kinase AMP-activated non-catalytic subunit gamma 2)
- SFMBT1 (Scm like with four mbt domains 1)
- SUFU (SUFU negative regulator of hedgehog signaling)
- CDK12 (cyclin dependent kinase 12)
- PRMT7 (protein arginine methyltransferase 7)
- INO80 (INO80 complex ATPase subunit)
- ARL15 (ARF like GTPase 15)
- BCAS3 (BCAS3 microtubule associated cell migration factor)
- SLC47A1 (solute carrier family 47 member 1)
- SLC2A9 (solute carrier family 2 member 9)
- PHTF2 (putative homeodomain transcription factor 2)
- JPH2 (junctophilin 2)
- CEMIP (cell migration inducing hyaluronidase 1)
- MRTFA (myocardin related transcription factor A)
- SHROOM3 (shroom family member 3)
- MYH7B (myosin heavy chain 7B)
- RRAGD (Ras related GTP binding D)
- TRPV4 (transient receptor potential cation channel subfamily V member 4)
- THADA (THADA armadillo repeat containing)
- AFG2B (AAA ATPase AFG2B)
- LINC00626 (long independently transcribed non-coding RNA 626)
- RNF128 (ring finger protein 128)
- MYPN (myopalladin)
- CEP89 (centrosomal protein 89)
- FBXL20 (F-box and leucine rich repeat protein 20)
- RERG (RAS like estrogen regulated growth inhibitor)
- MLIP (muscular LMNA interacting protein)
- IDI2 (isopentenyl-diphosphate delta isomerase 2)
- UBE2Q2 (ubiquitin conjugating enzyme E2 Q2)
- SLC25A26 (solute carrier family 25 member 26)
- PIGU (phosphatidylinositol glycan anchor biosynthesis class U)
- TMEM171 (transmembrane protein 171)
- CCDC26 (CCDC26 long non-coding RNA)
- NRG4 (neuregulin 4)
- AQP4-AS1 (AQP4 antisense RNA 1)
- SLC35F3 (solute carrier family 35 member F3)
- DGKH (diacylglycerol kinase eta)
- PSORS1C1 (psoriasis susceptibility 1 candidate 1)
- ALMS1P1 (ALMS1 pseudogene 1)
- PDILT (protein disulfide isomerase like, testis expressed)
- SACK1B (scaffolding CK1 anchoring protein B)
- WDR72 (WD repeat domain 72)
- SLC25A45 (solute carrier family 25 member 45)
- IZUMO1 (izumo sperm-oocyte fusion 1)
- SYPL2 (synaptophysin like 2)
- UMAD1 (UBAP1-MVB12-associated (UMA) domain containing 1)
- LMCD1-AS1 (LMCD1 antisense RNA 1)
- RNF32-DT (RNF32 divergent transcript)
- HOXD-AS2 (HOXD cluster antisense RNA 2)
- RPS10-NUDT3 (RPS10-NUDT3 readthrough)
- LINC01804 (long independently transcribed non-coding RNA 1804)
